ELF5 (E74 like ETS transcription factor 5)
Homo sapiens, GTRD 20.06

Method: at least one ChIP-seq meta-cluster of the factor in the promoter, -1000 to +100 bp from the transcription start site

Bound genes (517):
AAMP, ABCA15P, AC007950.2, AC008686.1, AC079305.1, AC092171.4, AC114956.1, ACACA, ACOX1, ADAM10, ADPRHL1, AF213884.3, AL034428.1, AL139288.1, AL161756.1, AL353708.3, ALG10B, AMN1, ANKRD13A, ANKRD49, ANO10, ANO6, AP3B1, AQR, ARHGEF12,
ARHGEF38, ARL14EP, ARL15, ARPC3, ARRDC1, ATP2B4, ATP5MJ, ATP5PF, ATP6V0D1, ATP6V0D1-DT, ATP6V1D, ATP6V1H, AXDND1, BANF1, BBS4, BMS1, BRD9, BTK, C11orf52, C11orf65, C19orf53, C5orf34, C8orf44, C8orf76, CA13,
CARS2, CASKIN2, CBR4, CCDC137, CCDC57, CCDC77, CCDC90B, CCNI, CCNT1, CDC42SE1, CDIN1, CDK18, CDK6, CDK6-AS1, CEP57, CHCHD2, CHCHD5, CHFR, CHN2, CISD1, CNBD2, COPB2, COPB2-DT, COPS2, COX16,
COX5B, COX7C, CPEB3, CRTC2, CTDSP2, CTSD, CUL9, DDX23, DDX31, DDX56, DELE1, DHFR2, DHX33, DHX8, DIABLO, DMTF1, DMTF1-AS1, DNAI1, DNLZ, DNPEP, DPAGT1, DPM1, DR1, DYNLRB2, E2F6,
EAF1, EARS2, ECT2, EFCAB11, EIF1AD, EIF2AK1, EIF2S1, ELK3, ELOVL6, EMC7, EMSY, ENPP3, ENSG00000163156, ENSG00000196295, ENSG00000196605, ENSG00000203441, ENSG00000223745, ENSG00000225850, ENSG00000228791, ENSG00000230021, ENSG00000230400, ENSG00000230530, ENSG00000231154, ENSG00000231793, ENSG00000236617,
ENSG00000250222, ENSG00000250522, ENSG00000251396, ENSG00000251445, ENSG00000253582, ENSG00000254732, ENSG00000255234, ENSG00000255292, ENSG00000255508, ENSG00000256206, ENSG00000258101, ENSG00000258790, ENSG00000259467, ENSG00000259867, ENSG00000260173, ENSG00000261437, ENSG00000262099, ENSG00000262879, ENSG00000265342, ENSG00000267140, ENSG00000270024, ENSG00000270673, ENSG00000271040, ENSG00000273472, ENSG00000279140,
ENSG00000279901, ENSG00000280426, ENSG00000282995, EOLA2, EOLA2-DT, EPN3, ERBIN, ERC2, ERH, ERP44, ESR2, ESRP2, ESYT1, ETFBKMT, EXD3, EXOC2, FADD, FAM219A, FAM76B, FASTKD5, FBXL19, FBXL19-AS1, FBXO34, FBXO34-AS1, FBXW7,
FFAR4, FGFR1OP2, FGGY, FIBP, FRG1, FRG1-DT, FRMD4A, FZD1, G2E3, GABARAP, GABPA, GABPB2, GALK2, GANC, GARS1, GAS5, GEN1, GFM2, GGA1, GHR, GIHCG, GIN1, GJC1, GPBP1, GPC6,
GPD2, GPR108, GPR180, GPX8, GRB2, GRPEL2, GSTCD, GTF2H1, GTF3C4, GTSE1, GTSE1-DT, HARS1, HARS2, HELB, HIF1A-AS3, HIGD2B, HIKESHI, HNRNPF, HPS1, HPS5, HSH2D, HSPA8, HSPD1, HSPE1, HSPE1-MOB4,
IDH3A, IFT140, IKBKB, IKBKB-DT, IL5, INCENP, ING1, INO80C, INTS12, INTS13, INVS, IPO8, ITPKB, JRK, KANSL3, KCTD5, KDM5A, KIF3B, KLHL20, KRT8, L1CAM, LAS1L, LFNG, LIMA1, LINC01132,
LINC01547, LINC02518, LMAN2, LMX1B, LMX1B-DT, LNCATV, LOC124903031, LOC646012, LRRC28, LSG1, LSM5, LTN1, LUC7L, LYN, LYSMD1, MAML3, MAN1A2, MARCHF5, MCAT, MECOM, MED23, MED4, MEF2C, MEF2C-AS1, MEMO1,
METTL6, MINCR, MIPEP, MIR4453HG, MIR4692, MIR7-3, MIR7-3HG, MKKS, MKRN3, MOCS3, MON2, MORF4L2, MRE11, MROH6, MRPL1, MRPL24, MRPL44, MRPL52, MTFR2, MTMR9, MTPN, MTRF1L, MX2, MYL12-AS1, MYL12B,
NAA35, NAIF1, NAT1, NCBP2, NCBP2AS2, NDRG1, NFE2L2, NFKB1, NFKB2, NOB1, NOC3L, NOL10, NOP10, NOP16, NOP2, NOXA1, NSA2, NSUN3, NUDT18, NUP214, NUP42, NUTM1, OXLD1, PCDHGB1, PCLAF,
PCYT1A, PDCD2, PFDN5, PGBD4, PGM2, PHF8, PIGT, PLAC8, PLEKHA8P1, PNKD, POLR2M, PPIP5K2, PPP1CC, PPP1R9B, PPP2R1A, PPP2R3C, PPP4R3B, PPP4R3B-DT, PRORP, PRSS27, PSCA, PSMA1, PSMA4, PTEN, PTPN11,
PTPN6, PYROXD1, PYROXD2, RAB2A, RABEPK, RAD50, RAPGEF3, RB1CC1, RBIS, RBM22, RBM3, RBM34, RBSN, RFX2, RHOC, RIMOC1, RN7SL832P, RND1, RNF146, RNU6-450P, RPL11, RPL29, RPL32, RPL36A, RPL36A-HNRNPH2,
RPL37, RPL6, RPS19, RPS7, RTRAF, S100PBP, SACM1L, SCAND1, SDHD, SEC61G, SEC61G-DT, SECISBP2, SELENOH, SF3A3, SF3B2, SHB, SHKBP1, SLC16A3, SLC25A14, SLC25A25, SLC2A1, SLC2A9-AS1, SLC33A1, SLC38A10, SLC39A11,
SLC39A9, SLC52A3, SLC7A11, SLC7A7, SLX4IP, SLX9, SMARCD2, SMC6, SMCO4, SMG7, SMG7-AS1, SMG8, SMIM12, SMIM15, SNHG11, SNHG17, SNRPB2, SOCS4, SPPL2A, SPRED2, SPRYD3, SSBP1, STARD10, STMN3, STX16,
STX16-NPEPL1, STX19, STX3, SUDS3, SVIP, SVOP, SYS1, SYS1-DBNDD2, TAF2, TBC1D9, TBPL1, TDP1, THAP1, TIMM10, TIMM8B, TM9SF2, TMEM123, TMEM242, TMEM87A, TNIP1, TNPO3, TNRC18, TOR1AIP1, TPI1P2, TRAPPC6B,
TRAPPC9, TRIL, TRIM11, TRIP10, TRIP13, TRIP4, TSEN54, TSTD3, TTC14, TTC14-DT, TTC23, TTF1, TUBA1C, TUT1, U2AF2, UBC, UBE2L3, UBFD1, UBL7, UBL7-DT, UBOX5, UBXN8, UGGT1, ULK4, USP3,
UTP3, VAMP7, VCPIP1, VGLL4, VPS25, VPS37B, VPS41, VPS51, VTCN1, WDHD1, WDR24, WDR41, WDR43, WDR55, WEE2-AS1, XKR7, YAP1, YAP1-DT, YARS1, YTHDF3, YWHAB, YWHAZ, ZBTB37, ZC3H10, ZFYVE26,
ZKSCAN2, ZMAT2, ZMAT3, ZMYND8, ZNF227, ZNF252P, ZNF252P-AS1, ZNF335, ZNF383, ZNF410, ZNF490, ZNF569, ZNF570, ZNF646, ZNF668, ZNF791, ZNF823
